Zkscan8 (zinc finger with KRAB and SCAN domains 8)
Mus musculus, DoRothEA, low-confidence levels D and E

Confidence scale: A (highest, curated) to E (lowest, predicted from motifs or co-expression)

Confidence E, positive mode of regulation (390):
Aass, Abca1, Acr, Aff4, Akap8, Alg10, Angel2, Ankhd1, Ankrd11, Ankrd12, Ap1g1, Aph1b, Aph1c, Arfgef2, Arid4a, Arid4b, Armcx4, Asap1, Ash1l, Atg14, Atg2b, Atosa, Atp5f1e, Atp6v0a2, Atxn1l,
Baz2a, BC035947, BC048507, Bcl9, Bclaf3, Birc6, Bltp1, Bltp3a, Bnip2, Bod1l, Bola3, Brd1, Brwd1, Brwd3, Btaf1, Calb1, Capn7, Carf, Cblb, Ccdc167, Ccdc188, Ccdc38, Ccdc39, Ccdc50, Cdhr5,
Cenpc1, Cep57, Chd2, Chd6, Ciao2b, Cirbp, Cks2, Cntd1, Coa3, Coa6, Cog1, Commd7, Crebzf, Cul4a, Cyp2a12, Cyp2a22, Dbr1, Dcaf8, Dcun1d4, Ddhd1, Ddhd2, Ddx17, Ddx24, Ddx42, Ddx46,
Dennd11, Dennd4c, Dhx36, Dhx38, Dicer1, Dis3, Dmxl1, Dnajb1, Dnajb14, Dnajc24, Dop1a, Dpp8, Dpy19l3, Dvl3, Dync1li2, Dynll1, Eapp, Edrf1, Eef2k, Eif2b3, Eipr1, Endou, Eogt, Etaa1, Fam217a,
Fam76b, Fam91a1, Fbxo21, Fbxo38, Fbxo9, Fbxw2, Fhip2a, Fibp, Fkbp4, Fktn, Fmr1, Fnbp4, Fnip1, Foxj2, Frs2, Fubp3, Gabpb1, Gapvd1, Gatad2b, Gcc2, Ggnbp2, Golgb1, Gon4l, Gorab, Gp1ba,
Gpatch2l, Gpatch8, Gprasp1, H1f7, H6pd, Herc1, Hgsnat, Hspa14, Hspa1a, Hspa1b, Ica1l, Ice1, Ikzf4, Inca1, Ino80d, Ireb2, Isoc2a, Isoc2b, Jmjd1c, Jmy, Kcnip4, Kctd18, Kdm3a, Kdm3b, Kdm5a,
Khnyn, Klhl11, Klhl20, Klhl42, Kmt2a, Kmt2d, Kmt2e, Lamtor2, Ldb1, Lifr, Lmnb2, Lrig2, Luc7l2, Ly6g5b, Map3k2, Mapk8, Marchf6, Maskbp3, Masp2, Mdc1, Mecp2, Med23, Mef2a, Mettl14, Mrpl12,
Mrpl48, Mrpl52, Mrtfb, Mtcp1, Mtmr7, Mtr, Mtx3, Mysm1, Ndufb2, Nemp1, Neu3, Nfat5, Nfx1, Nhlrc3, Nktr, Nme9, Nop10, Npat, Nr2c1, Nr2c2, Nup107, Nup155, Ocrl, Pan3, Pbld1,
Pbld2, Pcnx1, Pex1, Pex5l, Phc3, Phf12, Phf23, Phip, Pik3c2a, Pik3c3, Pikfyve, Pkd2, Pmvk, Pnisr, Pnn, Polr2b, Pou2f1, Pp2d1, Ppwd1, Prkaa1, Prpf40a, Prpf4b, Prpf8, Psenen, Ptar1,
Qrich1, Rab11fip2, Rad54l2, Rapgef2, Rbak, Rbbp6, Rbis, Rbl2, Rbm25, Rbm33, Rbm44, Rc3h2, Rcor3, Rere, Rev1, Rev3l, Rfc1, Rfx5, Ric1, Rictor, Rif1, Rmp64, Rnf103, Rnf146, Rnf38,
Rnmt, Rnpc3, Rora, Rpain, Rragb, Rsbn1, Rwdd2a, Sbf2, Scaf8, Sec22c, Secisbp2, Senp6, Senp7, Sepsecs, Serf2, Sestd1, Setd1b, Setdb1, Sf3b1, Sh3d19, Shprh, Sin3a, Skor1, Slc23a2, Slc25a11,
Slc25a36, Slc4a7, Slc9a8, Smad4, Smarcc2, Snrnp200, Son, Srsf10, Srsf11, Ssna1, Stip1, Styxl1, Supt6, Tada1, Taf1, Tbcel, Tbp, Tecta, Tent2, Tent4a, Tex56, Tfdp2, Tgfbrap1, Thoc2, Thumpd1,
Timm13, Timm8b, Tmed8, Tmem141, Tmem220, Tmem252, Tnks, Tnks2, Tnni3k, Tnrc6a, Tph1, Tpp2, Tpr, Trappc6b, Trim33, Trim44, Trp53inp1, Tspyl2, Tssk4, Tstd2, Ttc21b, Ttc32, Tubgcp3, U2surp, Ubp1,
Ubr2, Ubr4, Ubr5, Ubxn4, Ubxn7, Ufl1, Uhrf2, Uqcr10, Uqcrq, Usp24, Usp34, Usp49, Vamp4, Virma, Vps13b, Vps39, Wdfy2, Wdr19, Wdr26, Wdr91, Wrn, Xpc, Xpo4, Xrn1, Ythdc2,
Zbtb26, Zbtb39, Zbtb8a, Zc3h6, Zc3h7a, Zcchc4, Zdbf2, Zdhhc17, Zfp12, Zfp128, Zfp160, Zfp292, Zfp326, Zfp354c, Zfp383, Zfp449, Zfp451, Zfp457, Zfp507, Zfp566, Zfp595, Zfp612, Zfp655, Zfp7, Zfp738,
Zfp740, Zfp791, Zfp800, Zfp9, Zfp953, Zfy1, Zfy2, Zik1, Zkscan16, Zmym2, Zranb2, Zscan12, Zscan25, Zscan29, Zzef1
